Disease: metaphyseal dysplasia-maxillary hypoplasia-brachydactyly syndrome
Species: Homo sapiens
Database: Alliance of Genome Resources disease annotations
Description: An osteochondrodysplasia characterized by metaphyseal flaring of long bones, enlargement of the medial halves of the clavicles, maxillary hypoplasia, variable brachydactyly, and dystrophic teeth that has material basis in heterozygous duplication of the RUNX2 gene on chromosome 6p21.1.
Identifier: DOID:0111513
Synonyms: MDMHB; METAPHYSEAL DYSPLASIA AND MAXILLARY HYPOPLASIA WITH OR WITHOUT BRACHYDACTYLY; metaphyseal dysplasia, maxillary hypoplasia, brachydactyly; metaphyseal dysplasia with maxillary hypoplasia and brachydactyly; metaphyseal dysplasia with maxillary hypoplasia with or without brachydactyly
Parent terms: is a brachydactyly; is a autosomal dominant disease; is a osteochondrodysplasia; is a Facies
Evidence codes: IAGP association of genotype and phenotype

Associated genes (1):
- RUNX2 (RUNX family transcription factor 2): implicated, IAGP
